# hsa-miR-612

Organism: Homo sapiens
Source: Harmonizome dataset TargetScan Predicted Nonconserved microRNA Targets
Set type: microRNA
Association: target gene-microRNA associations predicted using nonconserved miRNA seed sequences
Measurement: association by computational motif search

microRNA 612. microRNAs (miRNAs) are short (20-24 nt) non-coding RNAs that are involved in post-transcriptional regulation of gene expression in multicellular organisms by affecting both the stability and translation of mRNAs. miRNAs are transcribed by RNA polymerase II as part of capped and polyadenylated primary transcripts (pri-miRNAs) that can be either protein-coding or non-coding. The primary transcript is cleaved by the Drosha ribonuclease III enzyme to produce an approximately 70-nt stem-loop precursor miRNA (pre-miRNA), which is further cleaved by the cytoplasmic Dicer ribonuclease to generate the mature miRNA and antisense miRNA star (miRNA*) products. The mature miRNA is incorporated into a RNA-induced silencing complex (RISC), which recognizes target mRNAs through imperfect base pairing with the miRNA and most commonly results in translational inhibition or destabilization of the target mRNA. The RefSeq represents the predicted microRNA stem-loop. [provided by RefSeq, Sep 2009] (NCBI Entrez Gene Database, 693197)

Genes (758):
P2RX2, ANKRD29, SPSB4, ENPP3, TMEM176B, SRFBP1, ZNF322P1, LOC200726, GLUD1, ZMYM4, ZNF662, LOC389831, MCF2, LINC01465, MED12L, ZNF318, TMEM37, GPR62, TPI1, RPL31, TMEM41B, SLC22A14, ME1, IFI35, YTHDF1,
EMP2, CLN5, FMO5, DOHH, ICAM1, TRPC1, NBPF4, MYBPC1, CLDN11, TAL2, HRNR, NLRP14, ARID1B, PPP1R1A, DDX11, CCP110, SMAD6, JADE1, EPS15, LRRC31, SLC25A13, CENPV, NME6, NHERF2, MTHFD1,
KLK10, TBK1, MED23, SREK1IP1, RTKN, DAO, CHMP1B, TAX1BP3, AHI1, PSMC1, C1orf210, FAM3D, GIMAP6, TRDMT1, BLOC1S4, CIDEA, RORC, RBM7, SLC39A1, LMAN2L, COLEC10, SC5D, HLTF, ZNF322, FHIP2A,
POU6F1, PUS1, IL22RA1, METTL25B, IFI6, HSPB7, NOB1, TMC5, NEFH, TRIM16L, CARMIL1, C1orf35, SLC36A2, TOMM5, PDGFC, GMPR, FASTKD2, PPP1R3G, GPR37L1, RNF207, ATRIP, HAPSTR1, CERCAM, SEPTIN4, CHURC1,
PXT1, ACAD10, ZNF488, TTC22, POLM, PLOD1, KRT84, MED27, CDHR5, ARNT2, TSC22D3, NKPD1, AK9, SLC7A14, GLYR1, TULP3, HMBOX1, CERS6, CMKLR1, LRTOMT, NETO1, TCTN3, IL25, ARLN, SAMD12,
HLA-DQB1, ZNF516, PKM, NDE1, TMEM132E-DT, AFAP1, ACP3, VXN, ITGAL, FOXI1, CCM2, ARHGAP6, KASH5, TTC1, GGA3, MRI1, GPATCH2, CMTR2, XYLB, VCL, PLCXD2, RMI1, CDC40, PML, EFNA1,
ESPN, SUDS3, KHK, BTN2A1, ATAT1, ATXN7, NSFL1C, HLA-DQB2, LINC02913, DSTYK, SRARP, ARHGEF12, PHACTR2, APOBEC3F, DCTN5, DIDO1, WDR31, GRIN2D, UBA52, CHTOP, CD86, PIK3AP1, FOXM1, CENPH, SYNGR1,
KDM2B, MEGF8, TMEM233, TMEM132C, BRPF3, BORA, SPHKAP, PALM2AKAP2, AAR2, IQGAP3, USP20, MROH6, GPR55, DUSP18, GRHL2, STAG3L3, ADAP2, FAT3, SOAT2, SLC7A4, DNAI4, CSNK1D, BIRC5, SLC39A8, PPP4R1,
FSTL3, RRP12, GABRD, PLA2G4D, APPBP2, ADRA1D, TMEM127, EPN2, VAMP1, ZNHIT6, HES6, NSL1, RAB11FIP3, ABCB8, SNTB2, ASTN2, THAP3, RAI14, HMGCL, TPSAB1, ILDR1, ESS2, SLC22A17, CAMK2A, IL26,
LIPA, ENO4, ERN1, MRAS, FMOD, RNF24, GJC2, ITGAM, MYO15A, RASAL3, LDLR, CALCRL, TRPC6, DOCK5, NINJ1, AASDHPPT, COL4A5, SELPLG, SIX6, PRPF38B, SRI, KRT75, PNMA8B, SNPH, MAP1LC3A,
ZNF483, NR5A2, EXOC2, NUDC, GLI2, S1PR2, ERO1A, LRP6, FBXL18, FDX2, PAK1, ADM2, ENO2, SETD4, TNFRSF19, ATP10B, PAX7, ARFGEF1, VPS8, SLFNL1, GFAP, HSPB8, RGS11, PGBDF, KCNB1,
UNC13D, APLNR, VAMP3, GAB2, VDR, ITGA4, RIPOR3, VAX1, CAV1, DUSP7, AARSD1, TANGO6, HNRNPD, NUDT19, PPP6R1, TIMM10B, CPSF2, PSMD9, BPIFB4, RD3, TMEM219, KIAA0319L, ADRA2B, RNF4, NRK,
PRODH, CD22, PPP2R2B, MICU3, ZNF562, TRAF3, RASGRF1, OR2L2, SLC5A1, UVRAG, TMEM82, DAB2IP, CLU, KIAA0930, EMSY, CXCL6, ANKRD16, TBX19, DUSP14, GABRA5, ALDH4A1, ITGB3BP, AKAP12, SLC9A2, S1PR5,
UBASH3B, PPHLN1, MTMR7, GORASP1, DPYSL5, SYNDIG1, KCNG1, CD40, SLC25A12, MICAL3, GABRA3, GPD1, RNF148, EXD1, TSLIG3A, DPH2, ERVV-1, NUFIP2, B4GALNT1, PABIR3, LYSMD4, MSL2, VSTM4, TPRG1, FLRT3,
ADGRA1, CYFIP2, UBXN10, ITPKB, LOXL1, TNFRSF21, SIDT1, MAPK11, SHOX, IGSF11, CKAP4, KRR1, IFT57, PACRGL, SPATA8, FGF14, FCRL1, GJD3, CORO1B, SEC23IP, NPAS4, SYNGR2, ALOX15, NICOL1, AMD1,
ASPHD2, RIMS4, CERK, ZBTB14, NXT1, SIKE1, BNIP5, EEF2K, SLC25A36, AQP8, FGF1, FAM124A, PAFAH1B2, CDC50B, UBOX5, ACAP3, SSTR5, NEK2, NFAM1, VENTX, TGM2, TXNDC15, TSPAN11, LRIG2, LHPP,
CEACAM7, YAP1, MBOAT7, HOXA11, MYOZ2, LANCL3, M1AP, RNF19B, ERMP1, AGPAT1, MARCHF1, TSNAX, SP2, RBPMS, LITAF, TNKS, UPB1, SNX1, ORAI2, SLC30A2, KRT33B, PHGR1, ANKRD6, LAD1, HCAR1,
PROSER2, PRSS8, CPNE3, TNFRSF8, ZNF367, DET1, CARD17P, AQP2, ZNF786, CAV3, ZNF549, DZIP3, LEPR, DHRS4L1, NR2C2, TMBIM1, MYRIP, ETV1, NIPSNAP1, CDK2AP1, ZMPSTE24, GYG1, FANCE, PIKFYVE, SLC9A9,
SPATA6L, FOXP3, USP9Y, JRK, SEMA4D, MMP16, IFT81, RDH5, PADI6, MYEOV, LYPLA1, HAPLN3, MEOX1, ZNF586, SYNDIG1L, C3orf38, LRRN2, THUMPD2, PPP2R3B, GFER, ARHGDIA, ARF6, IL36B, TRAPPC1, ZNF343,
URB1, FOXF2, WWC2, TFAP4, LILRA6, SNURF, CNP, GASK1B, HADHA, SRR, CHMP2A, UBE2QL1, PSMD6, CGREF1, MRPL11, C2orf68, GOLGA7B, ZNF497, WFDC8, TMEM201, EPB41L4A, RNF216, GHDC, FBXO22, SYT14,
PEX5L, ASPH, KCTD4, PLEKHH2, SH3RF3, FCRL5, TRARG1, GABRG3, SYS1, HPGD, FAM110D, PSMA5, FCAR, PBX3, LGI3, SLC7A5, CD8A, STK3, MMACHC, TOGARAM1, INPP5B, RPL23A, TRIL, COQ6, GAREM2,
SPRN, C2CD4C, MIR1915HG, LAYN, RET, LGI2, IL1RAP, BBS1, RTL4, CEP128, SPINK2, ZNF493, ARPC5L, CD53, UBE2O, HERPUD2, ZNF530, IL6R, FOXP4, FXN, JAG1, JAG2, MYL12B, PDGFRB, MYO6,
CRISPLD2, MYBPHL, NLGN4X, CCR2, TXLNB, BORCS5, CTCFL, GRAP, PADI3, ATG7, ATXN7L3B, ZBTB47, GABRA1, EFHD2, IL24, MAP1A, RPS10-NUDT3, NUDT3, ZC3HAV1, KY, GSG1L, NWD1, FUS, CD160, CASS4,
MPP2, EDA2R, KDM6A, PSD3, ZBTB24, S100A7A, DENND4A, DENND4B, DOLPP1, TLR4, PAQR4, LMOD1, IRF5, IL12RB1, POU3F1, LONRF3, CACNA1I, TMEM14EP, GPANK1, CDH23, ATP5MC3, NECTIN2, VKORC1, DHRSX, FKBP1A,
DEF8, PDK2, MGLL, TRIP13, RGS4, PRKCH, RSKR, PLCB1, RNF224, CHD2, ITPRID1, TMC7, MON1B, ASXL3, NXPH1, CORO1C, PRMT3, NTRK2, SLC5A8, ALG9, ZNF557, UBE2N, MPIG6B, EFHC1, CCL18,
LAMC2, NAB2, KCNA6, EPAS1, PLAU, GCH1, RUNDC3A, ZKSCAN7, TDRD10, GAA, RSPO3, SCNN1G, NANP, OR2L13, CFAP45, PCDHGC5, CDSN, ZNF678, PIGW, LMO3, TCTN2, NTPCR, F8A1, PDIA3, PCDHGC3,
PCDHGC4, CCT4, SYT13, PCDHGB5, KCP, PCDHGB4, RNF103-CHMP3, PCBD2, QTRT2, BEND2, IQSEC3, CHMP3, UCP3, PCDHGB6, GTF2IRD2, CEACAM6, LAMTOR3, CPE, PCDHGB2, PCDHGB3, PCDHGA12, PCDHGA11, GSTCD, PCDHGB1, PCDHGB7,
DRC2, PCDHGA9, MYO1H, PCDHGA3, TRIM61, CAPZA2, SAR1A, PCDHGA4, STARD7-AS1, C6orf132, GTF2IRD2B, TEAD3, S100A3, TMEM128, PCDHGA5, DHH, NTRK3, ARRDC2, PCDHGA2, PCDHGA8, PCDHGA1, PCDHGA10, LIMS3, NEDD8, PCDHGA6,
PCDHGA7, WSCD2, CXCL16, UBE2F, AIDA, TREML2, LIMS4, SPEN, ZIK1, APOL1, SLCO5A1, LDAH, MVD, KCNIP1, MESD, ACBD7, PLGLB1, SOST, MPZL1, PLGLB2, LSS, ID4, MRPL42, CD109, KLF3,
SLC22A12, STN1, NT5C2, FBXL7, BEND7, GPX3, SLC68A1, RARB, MEF2C, KRT37, CYTIP, KLK3, HLA-DQA1, ABCA1, AIRIM, H6PD, INA, DEPDC5, DPH3, TRIM26, MGAT5B, TRIM52, LURAP1, F2RL2, PTGR3,
PIGA, CLPB, LMNTD1, SLC9B2, TIMM50, TNFSF8, NF1, BACE2

Link: http://www.targetscan.org/cgi-bin/targetscan/vert_70/targetscan.cgi?mirg=hsa-miR-612
